Gene set: short nose
Species: Homo sapiens
Database: Harmonizome dataset HPO Gene-Disease Associations
Description: Distance from nasion to subnasale more than two standard deviations below the mean, or alternatively, an apparently decreased length from the nasal root to the nasal tip. (Human Phenotype Ontology, HP_0003196)
Link: http://compbio.charite.de/hpoweb/showterm?id=HP:0003196
Set type: phenotype
Association: gene-phenotype associations by mapping disease genes to disease phenotypes
Measurement: association by data aggregation

Genes (146):
ABCC8, ACTB, ADAMTSL2, ADNP, ADSL, AGA, ARSL, ATP6V0A2, ATRX, AVP, B3GLCT, BLM, BMPER, BPNT2, BRAF, BUB1B, CANT1, CASK, CCDC22, CD96, CDKN1C, CEP57, CLP1, COL11A1, COL11A2,
COL2A1, COX7B, DDR2, DHCR24, DIS3L2, DNMT3B, DPM2, ECE1, EDA, EFTUD2, EHMT1, EPHX1, ERF, FAM111A, FAM20C, FBN1, FGD1, FGFR1, FGFR2, FLII, FLNA, FLNB, FOXG1, GATA1, GBA1,
GCK, GGCX, GJA1, GLI3, GPC3, GPC4, GPC6, HDAC6, HDAC8, HIC1, IL1RAPL1, INPPL1, INS, KCNJ11, KIF22, KIF7, KRAS, LIFR, LMNA, LRP2, LRP4, MAP2K1, MAP2K2, MBD5, MEF2C,
MOCS1, MOCS2, MPLKIP, MYH3, NALCN, NEXMIF, NFIX, NIPBL, NPR2, NRAS, OFD1, PAFAH1B1, PAK3, PAX3, PDE4D, PEPD, PIGN, PIGO, PLA2G6, PLOD3, POU1F1, PRKAR1A, PTCH1, PTEN, PUF60,
PUS1, RAB18, RAB3GAP1, RAB3GAP2, RAD21, RAI1, RECQL4, RIPK4, ROR2, RPL11, RPL15, RPL26, RPL35A, RPL5, RPS10, RPS17, RPS19, RPS24, RPS26, RPS29, RPS7, SC5D, SETBP1, SHH, SHOC2,
SLC12A6, SLC26A2, SLC2A10, SMC1A, SMC3, SMOC1, STAMBP, TBC1D20, TCTN3, TMCO1, TRIP11, UBA1, UBR1, WASHC5, WNT5A, WNT7A, YARS2, YWHAE, ZBTB24, ZDHHC15, ZMPSTE24
